microRNA set: RP11-22H5.2
Species: Homo sapiens
Database: miEAA, NPInter mature

microRNAs (1):
hsa-miR-106a-3p
